GO term: positive regulation of telomere maintenance via telomere lengthening
Species: Macaca mulatta
Database: Gene Ontology annotations
Description: Any process that activates or increases the frequency, rate or extent of telomere maintenance via telomere lengthening.
Identifier: GO:1904358
Synonyms: up regulation of telomere maintenance via telomere lengthening; up-regulation of telomere maintenance via telomere lengthening; upregulation of telomere maintenance via telomere lengthening
Parent terms: is a positive regulation of telomere maintenance; is a regulation of telomere maintenance via telomere lengthening
Regulates: positively regulates telomere maintenance via telomere lengthening
Child terms with annotated genes: positive regulation of telomere maintenance via telomerase (9)
Aspect: biological process
Evidence codes: IBA biological aspect of ancestor; IEA electronic annotation

Genes annotated directly (4):
- DHX36 (DEAH-box helicase 36): involved in, IEA
- TNKS (tankyrase): involved in, IEA
- RTEL1 (regulator of telomere elongation helicase 1): involved in, IEA
- ATM (ATM serine/threonine kinase): involved in, IEA; IBA

Further genes annotated to more specific terms (7):
CCT2, CCT7, FBXO4, HNRNPA1, PARN, POT1, TNKS2
